Organism: Homo sapiens
Source: Harmonizome dataset Sanger Dependency Map Cancer Cell Line Proteomics
Set type: cell line
Association: gene-cell line associations by differential expression of genes across cell lines
Measurement: protein expression by mass spectrometry

Higher abundance (96):
- ADA (adenosine deaminase)
- ADGRG1 (adhesion G protein-coupled receptor G1)
- AFF2 (ALF transcription elongation factor 2)
- ANKRD17 (ankyrin repeat domain 17)
- BAIAP2L1 (BAR/IMD domain containing adaptor protein 2 like 1)
- BCL11B (BCL11 transcription factor B)
- BCL7B (BAF chromatin remodeling complex subunit BCL7B)
- BRMS1 (BRMS1 transcriptional repressor and anoikis regulator)
- BTBD8 (BTB domain containing 8)
- C12orf57 (chromosome 12 open reading frame 57)
- C9orf78 (chromosome 9 open reading frame 78)
- CARHSP1 (calcium regulated heat stable protein 1)
- CCNA2 (cyclin A2)
- CCNB1 (cyclin B1)
- CDK6 (cyclin dependent kinase 6)
- CHD1 (chromodomain helicase DNA binding protein 1)
- COPD2
- CPSF6 (cleavage and polyadenylation specific factor 6)
- DCK (deoxycytidine kinase)
- DIAPH1 (diaphanous related formin 1)
- DYNLL1 (dynein light chain LC8-type 1)
- ELF2 (E74 like ETS transcription factor 2)
- FGB (fibrinogen beta chain)
- FTL (ferritin light chain)
- GTSE1 (G2 and S-phase expressed 1)
- HCFC1 (host cell factor C1)
- HMGB2 (high mobility group box 2)
- HMGN1 (high mobility group nucleosome binding domain 1)
- HMGN2 (high mobility group nucleosomal binding domain 2)
- HOXC10 (homeobox C10)
- IFI16 (interferon gamma inducible protein 16)
- KHDRBS1 (KH RNA binding domain containing, signal transduction associated 1)
- KIF11 (kinesin family member 11)
- KIF15 (kinesin family member 15)
- KIFC1 (kinesin family member C1)
- LCK (LCK proto-oncogene, Src family tyrosine kinase)
- LEF1 (lymphoid enhancer binding factor 1)
- LOC105369341 (uncharacterized LOC105369341)
- LSM2 (LSM2 homolog, U6 small nuclear RNA and mRNA degradation associated)
- MAN2A1 (mannosidase alpha class 2A member 1)
- MATN2 (matrilin 2)
- MED12 (mediator complex subunit 12)
- MED27 (mediator complex subunit 27)
- NCAPD2 (non-SMC condensin I complex subunit D2)
- NCAPG (non-SMC condensin I complex subunit G)
- NCAPH (non-SMC condensin I complex subunit H)
- NDRG2 (NDRG family member 2)
- NFYA (nuclear transcription factor Y subunit alpha)
- NIBAN2 (niban apoptosis regulator 2)
- OIP5 (Opa interacting protein 5)
- PAK2 (p21 (RAC1) activated kinase 2)
- PCM1 (pericentriolar material 1)
- PDCL3 (phosducin like 3)
- PDS5A (PDS5 cohesin associated factor A)
- POLR2D (RNA polymerase II subunit D)
- POMP (proteasome maturation protein)
- PPM1D (protein phosphatase, Mg2+/Mn2+ dependent 1D)
- PPP2R1B (protein phosphatase 2 scaffold subunit Abeta)
- PPP2R5D (protein phosphatase 2 regulatory subunit B'delta)
- PSMG1 (proteasome assembly chaperone 1)
- PSMG2 (proteasome assembly chaperone 2)
- PTP4A1 (protein tyrosine phosphatase 4A1)
- PTP4A2 (protein tyrosine phosphatase 4A2)
- RAI14 (retinoic acid induced 14)
- RB1 (RB transcriptional corepressor 1)
- RBBP4 (RB binding protein 4, chromatin remodeling factor)
- RNASEH2A (ribonuclease H2 subunit A)
- RNASEH2C (ribonuclease H2 subunit C)
- RPA1 (replication protein A1)
- RPA3 (replication protein A3)
- RRM2 (ribonucleotide reductase regulatory subunit M2)
- RUNX1 (RUNX family transcription factor 1)
- SAAL1 (serum amyloid A like 1)
- SBNO1 (strawberry notch homolog 1)
- SCAF4 (SR-related CTD associated factor 4)
- SF3B5 (splicing factor 3b subunit 5)
- SIVA1 (SIVA1 apoptosis inducing factor)
- SMARCE1 (SWI/SNF related BAF chromatin remodeling complex subunit E1)
- SMC2 (structural maintenance of chromosomes 2)
- SMC4 (structural maintenance of chromosomes 4)
- SNTB1 (syntrophin beta 1)
- SP3 (Sp3 transcription factor)
- STMN1 (stathmin 1)
- SUZ12 (SUZ12 polycomb repressive complex 2 subunit)
- TMPO (thymopoietin)
- TPX2 (TPX2 microtubule nucleation factor)
- TYMS (thymidylate synthetase)
- UBE2C (ubiquitin conjugating enzyme E2 C)
- UBE2R2 (ubiquitin conjugating enzyme E2 R2)
- UBL5 (ubiquitin like 5)
- UGP2 (UDP-glucose pyrophosphorylase 2)
- UHRF1 (ubiquitin like with PHD and ring finger domains 1)
- USF2 (upstream transcription factor 2, c-fos interacting)
- VRK1 (VRK serine/threonine kinase 1)
- YY1 (YY1 transcription factor)
- ZC3H4 (zinc finger CCCH-type containing 4)

Lower abundance (98):
AFF4, AK4, ALDH7A1, ATF4, COPS7A, CYB5R1, CYC1, DCAF13, DDI1, DHODH, DLD, DNAJA3, EFL1, EMC2, EMG1, FASTKD2, FASTKD5, FLOT1, GADD45GIP1, GGACT, HS2ST1, ISYNA1, KIAA0586, LOC105371745, MPST,
MRPL13, MRPL15, MRPL17, MRPL18, MRPL19, MRPL21, MRPL24, MRPL27, MRPL28, MRPL32, MRPL33, MRPL34, MRPL37, MRPL38, MRPL4, MRPL41, MRPL43, MRPL45, MRPL47, MRPL48, MRPL49, MRPL50, MRPL54, MRPL55, MRPL57,
MRPS18A, MRPS7, MTPAP, MYOZ2, NDUFB5, NDUFS7, NDUFS8, NLRP1, NMRK2, NOL10, NOMO1, ORC5, PALLD, PCCB, PDIA6, PDPR, PHLDB1, PIAS4, POU6F2, PRDX4, PRKRIP1, PWWP2A, RAB2A, RALBP1, RPL27,
RPL7L1, RPS27L, RRS1, SEC61B, SEL1L, SHQ1, SIRPA, SLC16A1, SLC25A24, SNX33, SPINT2, SRPRB, STX3, SURF2, TJP1, TRAJ9, TRIP10, UBE2G2, UQCRC1, UQCRFS1, WDR46, YBEY, ZBTB40

Gene list: PF-382
cell line derived from T-Lymphoblastic Leukemia Metastasis (Cell Model Passports, SIDM00451)
Link: https://cellmodelpassports.sanger.ac.uk/passports/SIDM00451
